YY1 (YY1 transcription factor) (part 1 of 4)
Homo sapiens, TFLink, small- and large-scale evidence

Targets (16726):
A1BG A1CF A2M A2ML1 A4GALT AAAS AACS AADAC AADACL3 AADACL4 AADAT AAGAB AAK1 AAMDC AAMP AANAT AAR2 AARD AARS1 AARS2 AARSD1 AASDH AASDHPPT AASS AATF
ABAT ABCA1 ABCA10 ABCA12 ABCA2 ABCA3 ABCA4 ABCA5 ABCA6 ABCA7 ABCA8 ABCA9 ABCB10 ABCB11 ABCB4 ABCB6 ABCB7 ABCB8 ABCB9 ABCC1 ABCC10 ABCC11 ABCC12 ABCC2 ABCC3
ABCC4 ABCC5 ABCC8 ABCC9 ABCD1 ABCD2 ABCD3 ABCD4 ABCE1 ABCF1 ABCF2 ABCF3 ABCG1 ABCG2 ABCG4 ABCG5 ABCG8 ABHD1 ABHD10 ABHD11 ABHD12 ABHD13 ABHD14A ABHD14A-ACY1 ABHD14B
ABHD15 ABHD16A ABHD17A ABHD17B ABHD17C ABHD18 ABHD2 ABHD3 ABHD4 ABHD5 ABHD6 ABHD8 ABI1 ABI2 ABI3 ABITRAM ABL1 ABL2 ABLIM1 ABLIM2 ABLIM3 ABR ABRACL ABRAXAS1 ABRAXAS2
ABT1 ABTB1 ABTB2 ABTB3 ACAA1 ACAA2 ACACA ACACB ACAD10 ACAD11 ACAD8 ACAD9 ACADL ACADM ACADS ACADSB ACADVL ACAN ACAP1 ACAP2 ACAP3 ACAT1 ACAT2 ACBD3 ACBD4
ACBD5 ACBD6 ACBD7 ACCS ACD ACE ACE2 ACER2 ACER3 ACHE ACIN1 ACKR2 ACKR3 ACKR4 ACKR5 ACLY ACMSD ACO1 ACO2 ACOT1 ACOT11 ACOT12 ACOT13 ACOT2 ACOT4
ACOT6 ACOT7 ACOT8 ACOT9 ACOX1 ACOX2 ACOX3 ACOXL ACP1 ACP2 ACP3 ACP4 ACP5 ACP6 ACP7 ACRBP ACSBG1 ACSBG2 ACSF2 ACSF3 ACSL1 ACSL3 ACSL4 ACSL5 ACSL6
ACSM1 ACSM2B ACSM3 ACSM5 ACSS1 ACSS2 ACSS3 ACTA1 ACTA2 ACTB ACTC1 ACTG1 ACTG2 ACTL6A ACTL6B ACTL8 ACTMAP ACTN1 ACTN2 ACTN3 ACTN4 ACTR10 ACTR1A ACTR1B ACTR2
ACTR3 ACTR3B ACTR3C ACTR5 ACTR6 ACTR8 ACTRT2 ACTRT3 ACVR1 ACVR1B ACVR1C ACVR2A ACVR2B ACVRL1 ACY1 ACY3 ACYP1 ACYP2 ADA ADA2 ADAD2 ADAM10 ADAM11 ADAM12 ADAM15
ADAM17 ADAM18 ADAM19 ADAM2 ADAM22 ADAM23 ADAM28 ADAM29 ADAM30 ADAM32 ADAM33 ADAM8 ADAM9 ADAMTS1 ADAMTS10 ADAMTS13 ADAMTS14 ADAMTS15 ADAMTS16 ADAMTS17 ADAMTS18 ADAMTS19 ADAMTS2 ADAMTS20 ADAMTS3
ADAMTS4 ADAMTS5 ADAMTS6 ADAMTS7 ADAMTS9 ADAMTSL1 ADAMTSL3 ADAMTSL4 ADAMTSL5 ADAP1 ADAP2 ADAR ADARB1 ADARB2 ADAT1 ADAT2 ADAT3 ADCK1 ADCK2 ADCK5 ADCY1 ADCY10 ADCY2 ADCY3 ADCY4
ADCY5 ADCY6 ADCY7 ADCY8 ADCY9 ADCYAP1 ADCYAP1R1 ADD1 ADD2 ADD3 ADGB ADGRA1 ADGRA2 ADGRA3 ADGRB1 ADGRB2 ADGRB3 ADGRD1 ADGRD2 ADGRE1 ADGRE2 ADGRE3 ADGRE5 ADGRF1 ADGRF2P
ADGRF3 ADGRF4 ADGRG1 ADGRG3 ADGRG4 ADGRG5 ADGRG6 ADGRG7 ADGRL1 ADGRL2 ADGRL3 ADGRL4 ADGRV1 ADH1A ADH1B ADH1C ADH4 ADH5 ADH6 ADH7 ADHFE1 ADI1 ADIG ADIPOR1 ADIPOR2
ADIRF ADISSP ADK ADM ADM2 ADM5 ADNP ADNP2 ADO ADORA1 ADORA2A ADORA2B ADORA3 ADPGK ADPRH ADPRHL1 ADPRM ADPRS ADRA1A ADRA1B ADRA1D ADRA2A ADRA2B ADRA2C ADRB1
ADRB3 ADRM1 ADSL ADSS1 ADSS2 ADTRP AEBP1 AEBP2 AEN AFAP1 AFAP1L1 AFAP1L2 AFDN AFF1 AFF2 AFF3 AFF4 AFG1L AFG2A AFG2B AFG3L2 AFM AFMID AFP AFTPH
AGA AGAP1 AGAP2 AGAP3 AGBL1 AGBL2 AGBL3 AGBL4 AGBL5 AGER AGFG1 AGFG2 AGGF1 AGK AGL AGMAT AGMO AGO1 AGO2 AGO3 AGO4 AGPAT1 AGPAT2 AGPAT3 AGPAT4
AGPAT5 AGPS AGR2 AGRN AGRP AGT AGTPBP1 AGTR1 AGTRAP AGXT AGXT2 AHCTF1 AHCY AHCYL1 AHCYL2 AHDC1 AHI1 AHNAK AHNAK2 AHR AHRR AHSA1 AHSA2P AHSG AICDA
AIDA AIF1 AIF1L AIFM1 AIFM2 AIFM3 AIG1 AIM2 AIMP1 AIMP2 AIP AIPL1 AIRIM AJAP1 AJM1 AJUBA AK1 AK2 AK3 AK4 AK5 AK6 AK7 AK8 AK9
AKAIN1 AKAP1 AKAP10 AKAP11 AKAP12 AKAP13 AKAP17A AKAP19 AKAP3 AKAP5 AKAP6 AKAP7 AKAP8 AKAP8L AKAP9 AKIP1 AKIRIN1 AKIRIN2 AKNA AKNAD1 AKR1A1 AKR1B1 AKR1B10 AKR1B15 AKR1C1
AKR1C2 AKR1C3 AKR1C4 AKR1D1 AKR1E2 AKR7A2 AKR7L AKT1 AKT1S1 AKT2 AKT3 AKTIP ALAD ALAS1 ALB ALCAM ALDH16A1 ALDH18A1 ALDH1A1 ALDH1A2 ALDH1A3 ALDH1B1 ALDH1L1 ALDH1L2 ALDH2
ALDH3A1 ALDH3A2 ALDH3B1 ALDH3B2 ALDH4A1 ALDH5A1 ALDH6A1 ALDH7A1 ALDH8A1 ALDH9A1 ALDOA ALDOB ALDOC ALG1 ALG10 ALG10B ALG11 ALG12 ALG13 ALG14 ALG1L1P ALG1L2 ALG2 ALG3 ALG5
ALG6 ALG8 ALG9 ALK ALKAL1 ALKAL2 ALKBH1 ALKBH2 ALKBH3 ALKBH4 ALKBH5 ALKBH6 ALKBH7 ALKBH8 ALMS1 ALOX12 ALOX12B ALOX15 ALOX5 ALOX5AP ALOXE3 ALPI ALPK1 ALPK2 ALPK3
ALPL ALS2 ALS2CL ALX1 ALX3 ALX4 ALYREF AMACR AMBP AMBRA1 AMD1 AMDHD1 AMDHD2 AMER1 AMER3 AMFR AMH AMHR2 AMIGO1 AMIGO2 AMIGO3 AMMECR1 AMMECR1L AMN AMN1
AMOT AMOTL1 AMOTL2 AMPD1 AMPD2 AMPD3 AMPH AMT AMZ1 AMZ2 ANAPC1 ANAPC10 ANAPC11 ANAPC13 ANAPC15 ANAPC16 ANAPC2 ANAPC4 ANAPC5 ANAPC7 ANG ANGEL1 ANGEL2 ANGPT4 ANGPTL1
ANGPTL2 ANGPTL3 ANGPTL4 ANGPTL6 ANGPTL7 ANGPTL8 ANK1 ANK2 ANK3 ANKAR ANKDD1A ANKDD1B ANKEF1 ANKFY1 ANKH ANKHD1 ANKHD1-EIF4EBP3 ANKIB1 ANKK1 ANKLE1 ANKLE2 ANKMY1 ANKMY2 ANKRA2 ANKRD1
ANKRD10 ANKRD11 ANKRD12 ANKRD13A ANKRD13B ANKRD13C ANKRD13C-DT ANKRD13D ANKRD16 ANKRD17 ANKRD18A ANKRD18B ANKRD2 ANKRD20A3P ANKRD20A4P ANKRD20A8P ANKRD22 ANKRD23 ANKRD24 ANKRD26 ANKRD27 ANKRD28 ANKRD29 ANKRD30B ANKRD30BL
ANKRD31 ANKRD33 ANKRD33B ANKRD34A ANKRD34B ANKRD35 ANKRD36 ANKRD36B ANKRD36C ANKRD37 ANKRD39 ANKRD40 ANKRD40CL ANKRD42 ANKRD44 ANKRD45 ANKRD46 ANKRD49 ANKRD50 ANKRD52 ANKRD53 ANKRD54 ANKRD55 ANKRD6 ANKRD60
ANKRD62 ANKRD63 ANKRD65 ANKRD7 ANKRD9 ANKS1A ANKS1B ANKS3 ANKS4B ANKS6 ANKUB1 ANKZF1 ANLN ANO1 ANO10 ANO2 ANO3 ANO4 ANO5 ANO6 ANO7 ANO8 ANO9 ANOS1 ANP32A
ANP32B ANP32E ANPEP ANTKMT ANTXR1 ANTXR2 ANTXRL ANXA1 ANXA10 ANXA11 ANXA13 ANXA2 ANXA2R ANXA3 ANXA4 ANXA5 ANXA6 ANXA7 ANXA8 ANXA9 AOC1 AOC2 AOC3 AOPEP AOX1
AP1AR AP1B1 AP1G1 AP1G2 AP1M1 AP1M2 AP1S1 AP1S2 AP1S3 AP2A1 AP2A2 AP2B1 AP2M1 AP2S1 AP3B1 AP3B2 AP3D1 AP3M1 AP3M2 AP3S1 AP3S2 AP4B1 AP4E1 AP4M1 AP4S1
AP5B1 AP5M1 AP5S1 AP5Z1 APAF1 APBA1 APBA2 APBA3 APBB1 APBB1IP APBB2 APBB3 APC APC2 APCDD1 APCDD1L APCS APEH APEX1 APEX2 APH1A APH1B API5 APIP APLF
APLN APLNR APLP1 APLP2 APMAP APOA1 APOA2 APOA5 APOB APOBEC1 APOBEC3B APOBEC3C APOBEC3D APOBEC3F APOBEC3G APOBEC3H APOBR APOC1 APOC2 APOC3 APOC4 APOD APOE APOF APOH
APOL1 APOL2 APOL3 APOL4 APOL6 APOLD1 APOM APOO APOOL APP APPBP2 APPL1 APPL2 APRT APTX AQP1 AQP10 AQP11 AQP3 AQP4 AQP5 AQP6 AQP7 AQP8 AQP9
AQR AR ARAF ARAP1 ARAP2 ARAP3 ARB2A ARC ARCN1 AREG AREL1 ARF1 ARF3 ARF4 ARF5 ARF6 ARFGAP1 ARFGAP2 ARFGAP3 ARFGEF1 ARFGEF2 ARFGEF3 ARFIP1 ARFIP2 ARFRP1
ARG1 ARG2 ARGLU1 ARHGAP1 ARHGAP10 ARHGAP11A ARHGAP11B ARHGAP12 ARHGAP15 ARHGAP17 ARHGAP18 ARHGAP19 ARHGAP20 ARHGAP21 ARHGAP22 ARHGAP23 ARHGAP24 ARHGAP25 ARHGAP26 ARHGAP27 ARHGAP28 ARHGAP29 ARHGAP30 ARHGAP31 ARHGAP32
ARHGAP33 ARHGAP36 ARHGAP4 ARHGAP40 ARHGAP42 ARHGAP44 ARHGAP45 ARHGAP5 ARHGAP6 ARHGAP8 ARHGAP9 ARHGDIA ARHGDIB ARHGDIG ARHGEF1 ARHGEF10 ARHGEF10L ARHGEF11 ARHGEF12 ARHGEF15 ARHGEF16 ARHGEF17 ARHGEF18 ARHGEF19 ARHGEF2
ARHGEF25 ARHGEF26 ARHGEF28 ARHGEF3 ARHGEF33 ARHGEF37 ARHGEF38 ARHGEF39 ARHGEF4 ARHGEF40 ARHGEF6 ARHGEF7 ARHGEF9 ARID1A ARID1B ARID2 ARID3A ARID3B ARID3C ARID4A ARID4B ARID5A ARID5B ARIH1 ARIH2
ARIH2OS ARK2C ARK2N ARL1 ARL10 ARL11 ARL13B ARL14 ARL14EP ARL14EPL ARL15 ARL16 ARL17A ARL2 ARL2-SNX15 ARL2BP ARL3 ARL4A ARL4C ARL4D ARL5A ARL5B ARL6 ARL6IP1 ARL6IP4
ARL6IP5 ARL6IP6 ARL8A ARL8B ARLN ARMC1 ARMC10 ARMC12 ARMC2 ARMC3 ARMC5 ARMC6 ARMC7 ARMC8 ARMC9 ARMCX1 ARMCX2 ARMCX3 ARMCX4 ARMCX5 ARMCX6 ARMH1 ARMH3 ARMH4 ARNT
ARNT2 ARPC1A ARPC1B ARPC2 ARPC3 ARPC4 ARPC4-TTLL3 ARPC5 ARPC5L ARPIN ARPIN-AP3S2 ARPP19 ARPP21 ARRB1 ARRB2 ARRDC1 ARRDC2 ARRDC3 ARRDC4 ARRDC5 ARSA ARSB ARSD ARSF ARSG
ARSI ARSJ ARSK ART1 ART3 ART4 ART5 ARTN ARV1 ARVCF ARX AS3MT ASAH1 ASAH2 ASAH2B ASAP1 ASAP2 ASAP3 ASB1 ASB12 ASB13 ASB15 ASB16 ASB2 ASB3
ASB4 ASB5 ASB6 ASB7 ASB8 ASB9 ASCC1 ASCC2 ASCC3 ASCL1 ASCL5 ASDURF ASF1A ASF1B ASGR1 ASGR2 ASH1L ASH2L ASIC1 ASIC2 ASIC3 ASIC4 ASL ASMT ASMTL
ASNS ASNSD1 ASPA ASPDH ASPG ASPH ASPHD1 ASPHD2 ASPM ASPN ASPNAT ASPSCR1 ASRGL1 ASS1 ASTE1 ASTL ASTN1 ASTN2 ASXL1 ASXL2 ASXL3 ASZ1 ATAD1 ATAD2 ATAD2B
ATAD3A ATAD3B ATAD3C ATAD5 ATAT1 ATCAY ATE1 ATF1 ATF2 ATF3 ATF4 ATF5 ATF6 ATF6B ATF7 ATF7-NPFF ATF7IP ATF7IP2 ATG10 ATG101 ATG12 ATG13 ATG14 ATG16L1 ATG16L2
ATG2A ATG2B ATG3 ATG4A ATG4B ATG4C ATG4D ATG5 ATG7 ATG9A ATG9B ATIC ATL1 ATL2 ATL3 ATM ATMIN ATN1 ATOH1 ATOH8 ATOSA ATOSB ATOX1 ATP10B ATP10D
ATP11A ATP11B ATP11C ATP12A ATP13A1 ATP13A2 ATP13A3 ATP13A4 ATP1A1 ATP1A2 ATP1A3 ATP1A4 ATP1B1 ATP1B2 ATP1B3 ATP23 ATP2A1 ATP2A2 ATP2A3 ATP2B1 ATP2B2 ATP2B4 ATP2C1 ATP2C2 ATP4A
ATP4B ATP5F1A ATP5F1B ATP5F1C ATP5F1D ATP5F1E ATP5F1EP2 ATP5IF1 ATP5MC1 ATP5MC2 ATP5MC3 ATP5ME ATP5MF ATP5MF-PTCD1 ATP5MG ATP5MJ ATP5MK ATP5PB ATP5PD ATP5PF ATP5PO ATP6AP1 ATP6AP1L ATP6AP2 ATP6V0A1
ATP6V0A2 ATP6V0A4 ATP6V0B ATP6V0C ATP6V0D1 ATP6V0E1 ATP6V0E2 ATP6V1A ATP6V1B1 ATP6V1B2 ATP6V1C1 ATP6V1C2 ATP6V1D ATP6V1E1 ATP6V1E2 ATP6V1F ATP6V1G1 ATP6V1G2 ATP6V1G2-DDX39B ATP6V1H ATP7A ATP7B ATP8A1 ATP8A2 ATP8B1
ATP8B2 ATP8B3 ATP8B4 ATP9A ATP9B ATPAF1 ATPAF2 ATPSCKMT ATR ATRAID ATRIP ATRN ATRNL1 ATRX ATXN1 ATXN10 ATXN1L ATXN2 ATXN2L ATXN3 ATXN7 ATXN7L1 ATXN7L2 ATXN7L3 ATXN7L3B
AUH AUNIP AUP1 AURKA AURKAIP1 AURKB AURKC AUTS2 AVEN AVIL AVL9 AVP AVPI1 AVPR1A AVPR1B AVPR2 AXDND1 AXIN1 AXIN2 AXL AZGP1 AZI2 AZIN1 AZIN2 AZU1
B2M B3GALNT1 B3GALNT2 B3GALT2 B3GALT4 B3GALT5 B3GALT6 B3GAT1 B3GAT2 B3GAT3 B3GLCT B3GNT2 B3GNT3 B3GNT4 B3GNT5 B3GNT7 B3GNT8 B3GNT9 B4GALNT1 B4GALNT2 B4GALNT3 B4GALNT4 B4GALT1 B4GALT2 B4GALT3
B4GALT4 B4GALT5 B4GALT6 B4GALT7 B4GAT1 B9D1 B9D2 BAALC BAAT BABAM1 BABAM2 BACE1 BACE2 BACH1 BACH2 BAD BAG1 BAG2 BAG3 BAG4 BAG5 BAG6 BAHCC1 BAHD1 BAIAP2
BAIAP2L1 BAIAP2L2 BAIAP3 BAK1 BAMBI BANF1 BANF2 BANK1 BANP BAP1 BAP18 BARD1 BARHL1 BARHL2 BARX1 BARX2 BASP1 BATF BATF2 BATF3 BAX BAZ1A BAZ1B BAZ2A BAZ2B
BBC3 BBIP1 BBLN BBOF1 BBOX1 BBS1 BBS10 BBS12 BBS2 BBS4 BBS5 BBS7 BBS9 BBX BCAM BCAN BCAP29 BCAP31 BCAR1 BCAR3 BCAS1 BCAS2 BCAS3 BCAS4 BCAT1
BCAT2 BCCIP BCDIN3D BCHE BCKDHA BCKDHB BCKDK BCL10 BCL11A BCL11B BCL2 BCL2A1 BCL2L1 BCL2L10 BCL2L11 BCL2L12 BCL2L13 BCL2L14 BCL2L2 BCL3 BCL6 BCL6B BCL7A BCL7B BCL7C
BCL9 BCL9L BCLAF1 BCO1 BCO2 BCOR BCORL1 BCR BCS1L BDH1 BDH2 BDKRB1 BDKRB2 BDNF BDP1 BEAN1 BECN1 BECN2 BEGAIN BEND3 BEND4 BEND5 BEND6 BEND7 BEST1
BEST2 BEST3 BET1 BET1L BEX1 BEX2 BEX3 BEX4 BEX5 BFAR BFSP1 BFSP2 BGLAP BHLHA15 BHLHA9 BHLHE22 BHLHE23 BHLHE40 BHLHE41 BHMT BHMT2 BICC1 BICD1 BICD2 BICDL1
BICDL2 BICRA BICRAL BID BIK BIN1 BIN2 BIN3 BIRC2 BIRC3 BIRC5 BIRC6 BIRC7 BIVM BIVM-ERCC5 BKGD BLCAP BLK BLM BLMH BLNK BLOC1S1 BLOC1S2 BLOC1S3 BLOC1S4
BLOC1S5 BLOC1S5-TXNDC5 BLOC1S6 BLTP1 BLTP2 BLTP3A BLTP3B BLVRA BLVRB BLZF1 BMAL1 BMAL2 BMERB1 BMF BMI1 BMP1 BMP2 BMP2K BMP4 BMP6 BMP7 BMP8A BMP8B BMPER BMPR1A
BMPR1B BMPR2 BMS1 BNC1 BNC2 BNIP1 BNIP2 BNIP3 BNIP3L BNIP5 BNIPL BOC BOD1 BOD1L1 BOK BOLA1 BOLA3 BOLL BOP1 BORA BORCS5 BORCS6 BORCS7 BORCS7-ASMT BORCS8
BPGM BPHL BPI BPIFB2 BPNT1 BPNT2 BPTF BRAF BRAP BRAT1 BRCA1 BRCA2 BRCC3 BRD1 BRD10 BRD2 BRD3 BRD3OS BRD4 BRD7 BRD8 BRD9 BRDT BRF1 BRF2
BRI3 BRI3BP BRICD5 BRINP1 BRINP2 BRINP3 BRIP1 BRIX1 BRK1 BRME1 BRMS1 BRMS1L BROX BRPF1 BRPF3 BRSK1 BRSK2 BRWD1 BRWD3 BSCL2 BSDC1 BSG BSN BSND BSPRY
BST1 BST2 BSX BTAF1 BTBD1 BTBD10 BTBD17 BTBD18 BTBD19 BTBD2 BTBD3 BTBD6 BTBD7 BTBD8 BTBD9 BTC BTD BTF3 BTF3L4 BTG1 BTG2 BTG3 BTG4 BTK BTLA
BTN2A1 BTN2A2 BTN3A1 BTN3A2 BTN3A3 BTNL8 BTNL9 BTRC BUB1 BUB1B BUB3 BUD13 BUD23 BUD31 BYSL BZW1 BZW2 C10orf105 C10orf143 C10orf53 C10orf55 C10orf62 C10orf67 C10orf71 C10orf90
C11orf21 C11orf24 C11orf52 C11orf65 C11orf68 C11orf71 C11orf86 C11orf91 C11orf96 C11orf97 C11orf98 C12orf42 C12orf43 C12orf56 C12orf57 C12orf60 C12orf76 C13orf46 C14orf119 C14orf132 C14orf180 C14orf39 C14orf93 C15orf40 C15orf61
C15orf62 C16orf46 C16orf54 C16orf86 C16orf89 C16orf95 C16orf96 C17orf100 C17orf107 C17orf113 C17orf58 C17orf67 C17orf75 C18orf21 C18orf32 C18orf54 C19orf12 C19orf25 C19orf33 C19orf38 C19orf44 C19orf47 C19orf48P C19orf53 C19orf67
C19orf73 C19orf81 C19orf84 C19orf85 C1D C1GALT1 C1GALT1C1 C1GALT1C1L C1orf105 C1orf116 C1orf122 C1orf159 C1orf167 C1orf174 C1orf185 C1orf198 C1orf21 C1orf210 C1orf216 C1orf226 C1orf232 C1orf35 C1orf50 C1orf52 C1orf53
C1orf54 C1orf56 C1orf74 C1orf87 C1orf94 C1QBP C1QC C1QL1 C1QL2 C1QL3 C1QL4 C1QTNF1 C1QTNF12 C1QTNF2 C1QTNF3 C1QTNF4 C1QTNF6 C1QTNF8 C1R C1RL C1S C2 C20orf144 C20orf203 C20orf204
C20orf96 C21orf58 C21orf91 C22orf23 C22orf39 C22orf42 C22orf46P C2CD2 C2CD2L C2CD3 C2CD4A C2CD4B C2CD4C C2CD5 C2orf15 C2orf42 C2orf68 C2orf69 C2orf72 C2orf76 C2orf80 C2orf81 C2orf92 C3 C3AR1
C3orf18 C3orf36 C3orf38 C3orf49 C3orf52 C3orf62 C3orf70 C3orf80 C3orf85 C3orf86P C4BPA C4BPB C4orf33 C4orf36 C4orf46 C4orf50 C4orf51 C4orf54 C5 C5AR1 C5AR2 C5orf15 C5orf22 C5orf24 C5orf34
C5orf46 C5orf47 C5orf52 C5orf63 C5orf67 C6 C6orf118 C6orf120 C6orf132 C6orf136 C6orf141 C6orf163 C6orf47 C6orf52 C6orf58 C6orf62 C6orf89 C7orf25 C7orf57 C8A C8B C8G C8orf33 C8orf34 C8orf44
C8orf48 C8orf58 C8orf74 C8orf76 C8orf82 C8orf88 C9 C9orf152 C9orf40 C9orf43 C9orf72 C9orf78 C9orf85 CA1 CA10 CA11 CA12 CA13 CA14 CA2 CA3 CA4 CA5A CA5B CA6
CA7 CA8 CA9 CAAP1 CAB39 CAB39L CABCOCO1 CABIN1 CABLES1 CABLES2 CABP1 CABP2 CABP4 CABP5 CABP7 CABYR CACFD1 CACHD1 CACNA1A CACNA1C CACNA1D CACNA1E CACNA1F CACNA1G CACNA1H
CACNA1S CACNA2D1 CACNA2D2 CACNA2D3 CACNA2D4 CACNB1 CACNB2 CACNB3 CACNB4 CACNG1 CACNG2 CACNG4 CACNG5 CACNG6 CACNG7 CACNG8 CACTIN CACUL1 CACYBP CAD CADM1 CADM2 CADM3 CADM4 CADPS
CADPS2 CAGE1 CALB1 CALB2 CALCA CALCB CALCOCO1 CALCOCO2 CALCR CALCRL CALD1 CALHM2 CALHM3 CALHM5 CALHM6 CALM1 CALM2 CALM3 CALML4 CALML6 CALN1 CALR CALR3 CALU CALY
CAMK1 CAMK1D CAMK1G CAMK2A CAMK2B CAMK2D CAMK2G CAMK2N1 CAMK2N2 CAMK4 CAMKK1 CAMKK2 CAMKMT CAMKV CAMLG CAMP CAMSAP1 CAMSAP2 CAMSAP3 CAMTA1 CAMTA2 CAND1 CAND2 CANT1 CANX
CAP1 CAP2 CAPG CAPN1 CAPN10 CAPN11 CAPN12 CAPN13 CAPN14 CAPN15 CAPN2 CAPN3 CAPN5 CAPN7 CAPN8 CAPNS1 CAPRIN1 CAPRIN2 CAPS CAPS2 CAPSL CAPZA1 CAPZA2 CAPZB CARD10
CARD11 CARD14 CARD16 CARD19 CARD6 CARD8 CARD9 CARF CARHSP1 CARINH CARM1 CARMIL1 CARMIL2 CARMIL3 CARNMT1 CARNS1 CARS1 CARS2 CARTPT CASC3 CASD1 CASK CASKIN1 CASKIN2 CASP1
CASP10 CASP12 CASP2 CASP3 CASP4 CASP6 CASP7 CASP8 CASP9 CASQ1 CASQ2 CASR CASS4 CAST CASTOR1 CASTOR2 CASTOR3P CASZ1 CAT CATIP CATSPER1 CATSPER4 CATSPERB CATSPERD CATSPERE
CATSPERG CATSPERQ CATSPERT CAV1 CAV2 CAVIN1 CAVIN3 CBARP CBFA2T2 CBFA2T3 CBFB CBL CBLB CBLC CBLIF CBLL1 CBLN1 CBLN2 CBLN3 CBR1 CBR4 CBX1 CBX2 CBX3 CBX4
CBX5 CBX6 CBX7 CBX8 CBY1 CBY2 CC2D1A CC2D1B CC2D2A CC2D2B CCAR1 CCAR2 CCBE1 CCDC102A CCDC102B CCDC106 CCDC107 CCDC110 CCDC112 CCDC116 CCDC117 CCDC12 CCDC120 CCDC121 CCDC122
CCDC124 CCDC125 CCDC126 CCDC127 CCDC13 CCDC134 CCDC136 CCDC137 CCDC138 CCDC14 CCDC141 CCDC142 CCDC144A CCDC146 CCDC148 CCDC149 CCDC15 CCDC150 CCDC152 CCDC154 CCDC157 CCDC159 CCDC160 CCDC163 CCDC167
CCDC169 CCDC17 CCDC170 CCDC171 CCDC172 CCDC174 CCDC175 CCDC177 CCDC178 CCDC18 CCDC180 CCDC181 CCDC183 CCDC184 CCDC185 CCDC186 CCDC187 CCDC190 CCDC191 CCDC192 CCDC194 CCDC196 CCDC197 CCDC198 CCDC200
CCDC22 CCDC24 CCDC25 CCDC27 CCDC28A CCDC28A-AS1 CCDC28B CCDC3 CCDC30 CCDC32 CCDC33 CCDC34 CCDC38 CCDC39 CCDC40 CCDC42 CCDC43 CCDC47 CCDC50 CCDC51 CCDC57 CCDC59 CCDC6 CCDC61 CCDC62
CCDC63 CCDC66 CCDC68 CCDC69 CCDC7 CCDC71 CCDC71L CCDC73 CCDC74A CCDC74B CCDC77 CCDC78 CCDC8 CCDC80 CCDC81 CCDC82 CCDC83 CCDC85A CCDC85B CCDC85C CCDC86 CCDC87 CCDC88A CCDC88B CCDC88C
CCDC9 CCDC90B CCDC91 CCDC92 CCDC93 CCDC97 CCDC9B CCER1 CCER2 CCHCR1 CCK CCKBR CCL13 CCL15 CCL15-CCL14 CCL16 CCL17 CCL2 CCL20 CCL21 CCL22 CCL23 CCL25 CCL26 CCL27
CCL3 CCL3L1 CCL5 CCM2 CCM2L CCN1 CCN2 CCN3 CCN5 CCNA1 CCNA2 CCNB1 CCNB1IP1 CCNB2 CCNB3 CCNC CCND1 CCND2 CCND3 CCNDBP1 CCNE1 CCNE2 CCNF CCNG1 CCNG2
CCNH CCNI CCNI2 CCNJ CCNJL CCNK CCNL1 CCNL2 CCNO CCNP CCNQ CCNT1 CCNT2 CCNY CCNYL1 CCP110 CCPG1 CCR1 CCR10 CCR3 CCR5 CCR7 CCR8 CCR9 CCRL2
CCS CCSAP CCSER1 CCSER2 CCT2 CCT3 CCT4 CCT5 CCT6A CCT6B CCT7 CCT8 CCZ1 CCZ1B CD101 CD109 CD14 CD151 CD163 CD163L1 CD164 CD164L2 CD177 CD180 CD19
CD1D CD2 CD200 CD209 CD22 CD226 CD24 CD244 CD247 CD248 CD27 CD274 CD276 CD28 CD2AP CD2BP2 CD300A CD300C CD300H CD300LB CD300LD CD300LF CD300LG CD302 CD320
CD33 CD34 CD37 CD38 CD3D CD3E CD3G CD4 CD40 CD44 CD46 CD47 CD48 CD5 CD52 CD53 CD55 CD58 CD59 CD6 CD63 CD68 CD69 CD7 CD70
CD72 CD74 CD79A CD79B CD80 CD81 CD82 CD83 CD86 CD8A CD9 CD93 CD96 CD99 CD99L2 CDA CDADC1 CDAN1 CDC123 CDC14A CDC14B CDC16 CDC20 CDC20B CDC23
CDC25A CDC25B CDC25C CDC26 CDC27 CDC34 CDC37 CDC37L1 CDC40 CDC42 CDC42BPA CDC42BPB CDC42BPG CDC42EP1 CDC42EP2 CDC42EP3 CDC42EP4 CDC42EP5 CDC42SE1 CDC42SE2 CDC45 CDC50A CDC50B CDC5L CDC6
CDC7 CDC73 CDCA2 CDCA3 CDCA4 CDCA5 CDCA7 CDCA7L CDCA8 CDCP1 CDCP2 CDH1 CDH10 CDH13 CDH15 CDH17 CDH18 CDH2 CDH20 CDH22 CDH23 CDH24 CDH26 CDH3 CDH4
CDH5 CDH6 CDH7 CDH8 CDH9 CDHR1 CDHR2 CDHR3 CDHR4 CDHR5 CDIN1 CDIP1 CDIPT CDK1 CDK10 CDK11A CDK11B CDK12 CDK13 CDK14 CDK15 CDK16 CDK17 CDK18 CDK19
CDK2 CDK20 CDK2AP1 CDK2AP2 CDK3 CDK4 CDK5 CDK5R1 CDK5R2 CDK5RAP1 CDK5RAP2 CDK5RAP3 CDK6 CDK7 CDK8 CDK9 CDKAL1 CDKL1 CDKL2 CDKL3 CDKL4 CDKL5 CDKN1A CDKN1B CDKN1C
CDKN2A CDKN2AIP CDKN2B CDKN2C CDKN2D CDKN3 CDNF CDO1 CDON CDPF1 CDR2 CDR2L CDS1 CDS2 CDT1 CDV3 CDX2 CDX4 CDYL CDYL2 CEACAM1 CEACAM16 CEACAM18 CEACAM21 CEACAM3
CEACAM5 CEACAM7 CEBPA CEBPB CEBPD CEBPE CEBPG CEBPZ CEBPZOS CECR2 CEL CELA2B CELA3A CELF1 CELF2 CELF3 CELF4 CELF5 CELF6 CELSR1 CELSR2 CELSR3 CEMIP CEMIP2 CEMP1
CENATAC CEND1 CENPA CENPB CENPBD1P CENPC CENPE CENPF CENPH CENPI CENPK CENPL CENPM CENPN CENPO CENPP CENPQ CENPS CENPS-CORT CENPT CENPU CENPV CENPVL3 CENPW CENPX
CEP104 CEP112 CEP120 CEP126 CEP128 CEP131 CEP135 CEP15 CEP152 CEP162 CEP164 CEP170 CEP170B CEP19 CEP192 CEP20 CEP250 CEP290 CEP295 CEP295NL CEP350 CEP41 CEP43 CEP44 CEP55
CEP57 CEP57L1 CEP63 CEP68 CEP70 CEP72 CEP76 CEP78 CEP83 CEP85 CEP85L CEP89 CEP95 CEP97 CEPT1 CER1 CERCAM CERK CERKL CERS1 CERS2 CERS4 CERS5 CERS6 CERT1
CES1 CES2 CES3 CES4A CES5A CETN1 CETN2 CETN3 CETP CFAP100 CFAP119 CFAP126 CFAP144 CFAP157 CFAP161 CFAP184 CFAP20 CFAP206 CFAP20DC CFAP210 CFAP221 CFAP251 CFAP263 CFAP276 CFAP298
CFAP298-TCP10L CFAP299 CFAP300 CFAP36 CFAP410 CFAP418 CFAP43 CFAP44 CFAP45 CFAP46 CFAP47 CFAP52 CFAP53 CFAP54 CFAP57 CFAP58 CFAP61 CFAP65 CFAP68 CFAP69 CFAP70 CFAP73 CFAP74 CFAP77 CFAP90
CFAP91 CFAP92 CFAP95 CFAP96 CFAP97 CFAP97D1 CFAP97D2 CFAP99 CFB CFDP1 CFH CFHR3 CFHR4 CFHR5 CFI CFL1 CFL2 CFLAR CFP CFTR CGA CGAS CGB1 CGB2 CGB7
CGGBP1 CGN CGNL1 CGREF1 CGRRF1 CH25H CHAC1 CHAC2 CHAD CHADL CHAF1A CHAF1B CHAMP1 CHAT CHCHD1 CHCHD10 CHCHD2 CHCHD3 CHCHD4 CHCHD5 CHCHD6 CHCHD7 CHCT1 CHD1 CHD1L
CHD2 CHD3 CHD4 CHD5 CHD6 CHD7 CHD8 CHD9 CHDH CHEK1 CHEK2 CHERP CHFR CHGA CHGB CHI3L2 CHIA CHIC1 CHIC2 CHID1 CHIT1 CHKA CHKB CHKB-CPT1B CHL1
CHLSN CHM CHML CHMP1A CHMP1B CHMP2A CHMP2B CHMP3 CHMP4A CHMP4B CHMP4C CHMP5 CHMP6 CHMP7 CHN1 CHN2 CHODL CHORDC1 CHP1 CHP2 CHPF CHPF2 CHPT1 CHRAC1 CHRD
CHRDL1 CHRDL2 CHRM1 CHRM3 CHRM4 CHRM5 CHRNA1 CHRNA2 CHRNA3 CHRNA4 CHRNA5 CHRNA6 CHRNA7 CHRNA9 CHRNB1 CHRNB2 CHRNB4 CHRND CHRNE CHST1 CHST10 CHST11 CHST12 CHST13 CHST14
CHST15 CHST2 CHST3 CHST6 CHST7 CHST8 CHST9 CHSY1 CHSY3 CHTF18 CHTF8 CHTOP CHUK CHURC1 CHURC1-FNTB CIAO1 CIAO2A CIAO2B CIAO3 CIAPIN1 CIART CIB1 CIB2 CIB4 CIBAR1
CIBAR2 CIC CIDEB CIITA CILK1 CILP CILP2 CIMAP1B CIMAP1C CIMAP1D CIMAP2 CIMAP3 CIMIP1 CIMIP2C CIMIP5 CIMIP6 CINP CIP2A CIPC CIRBP CIROZ CIRSR CISD1 CISD2 CISD3
CISH CIT CITED1 CITED2 CITED4 CIZ1 CKAP2 CKAP2L CKAP4 CKAP5 CKB CKLF CKLF-CMTM1 CKMT2 CKS1B CKS2 CLASP1 CLASP2 CLASRP CLBA1 CLCC1 CLCF1 CLCN1 CLCN2 CLCN3
CLCN4 CLCN5 CLCN6 CLCN7 CLCNKA CLCNKB CLDN1 CLDN11 CLDN12 CLDN14 CLDN16 CLDN18 CLDN19 CLDN2 CLDN23 CLDN25 CLDN3 CLDN4 CLDN6 CLDN7 CLDN9 CLDND1 CLDND2 CLEC10A CLEC11A
CLEC12B CLEC14A CLEC16A CLEC17A CLEC19A CLEC1A CLEC20A CLEC2B CLEC2D CLEC3B CLEC4A CLEC4D CLEC4M CLEC7A CLECL1 CLGN CLHC1 CLIC1 CLIC2 CLIC3 CLIC4 CLIC5 CLIC6 CLINT1 CLIP1
CLIP2 CLIP3 CLIP4 CLK1 CLK2 CLK3 CLK4 CLMB CLMN CLMP CLN3 CLN5 CLN6 CLN8 CLNK CLNS1A CLOCK CLP1 CLPB CLPP CLPSL1 CLPSL2 CLPTM1 CLPTM1L CLPX
CLRN3 CLSPN CLSTN1 CLSTN2 CLSTN3 CLTA CLTB CLTC CLTCL1 CLU CLUH CLUL1 CLVS2 CLXN CLYBL CMAS CMBL CMC1 CMC2 CMC4 CMIP CMKLR1 CMPK1 CMPK2 CMSS1
CMTM3 CMTM4 CMTM5 CMTM6 CMTM7 CMTM8 CMTR1 CMTR2 CMYA5 CNBD2 CNBP CNDP1 CNDP2 CNEP1R1 CNFN CNGA1 CNGA4 CNGB1 CNIH1 CNIH2 CNIH3 CNIH4 CNKSR1 CNKSR2 CNKSR3
CNMD CNN1 CNN2 CNN3 CNNM1 CNNM2 CNNM3 CNNM4 CNOT1 CNOT10 CNOT11 CNOT12 CNOT2 CNOT3 CNOT4 CNOT6 CNOT6L CNOT7 CNOT8 CNOT9 CNP CNPPD1 CNPY1 CNPY2 CNPY3
CNPY4 CNR1 CNR2 CNRIP1 CNST CNTD1 CNTFR CNTLN CNTN2 CNTN3 CNTN4 CNTN5 CNTNAP1 CNTNAP2 CNTNAP3 CNTNAP3C CNTNAP5 CNTRL CNTROB COA1 COA3 COA4 COA5 COA6 COA7
COA8 COASY COBL COBLL1 COCH COG1 COG2 COG3 COG4 COG5 COG6 COG7 COG8 COIL COL11A1 COL12A1 COL13A1 COL14A1 COL16A1 COL17A1 COL18A1 COL19A1 COL1A1 COL1A2 COL20A1
COL21A1 COL22A1 COL24A1 COL25A1 COL26A1 COL27A1 COL2A1 COL3A1 COL4A1 COL4A2 COL4A3 COL4A4 COL4A5 COL4A6 COL5A1 COL5A2 COL5A3 COL6A1 COL6A2 COL6A3 COL6A5 COL7A1 COL8A1 COL8A2 COL9A2
COL9A3 COLEC10 COLEC11 COLEC12 COLGALT1 COLGALT2 COLQ COMMD1 COMMD10 COMMD2 COMMD3 COMMD3-BMI1 COMMD4 COMMD5 COMMD6 COMMD7 COMMD8 COMMD9 COMP COMT COMTD1 COP1 COPA COPB1 COPB2
COPE COPG1 COPG2 COPRS COPS2 COPS3 COPS4 COPS5 COPS6 COPS7A COPS7B COPS8 COPS9 COPZ1 COPZ2 COQ10A COQ10B COQ2 COQ3 COQ4 COQ5 COQ6 COQ7 COQ8A COQ8B
COQ9 CORIN CORO1A CORO1B CORO1C CORO2A CORO2B CORO6 CORO7 CORO7-PAM16 COTL1 COX10 COX11 COX14 COX15 COX16 COX17 COX18 COX19 COX20 COX4I1 COX5A COX5B COX6A1 COX6A2
COX6B1 COX6B2 COX6C COX7A1 COX7A2 COX7A2L COX7B COX7C COX8A COX8C COXFA4 COXFA4L2 COXFA4L3 CP CPA4 CPAMD8 CPAP CPB2 CPD CPE CPEB1 CPEB2 CPEB3 CPEB4 CPED1
CPLANE1 CPLANE2 CPLX1 CPLX2 CPLX3 CPM CPN1 CPN2 CPNE1 CPNE2 CPNE3 CPNE4 CPNE5 CPNE6 CPNE7 CPNE8 CPNE9 CPO CPOX CPPED1 CPQ CPS1 CPSF1 CPSF2 CPSF3
CPSF4 CPSF4L CPSF6 CPSF7 CPT1A CPT1B CPT1C CPT2 CPTP CPVL CPXM1 CPZ CR1 CR1L CR2 CRABP1 CRABP2 CRACD CRACDL CRACR2A CRACR2B CRADD CRAMP1 CRAT CRB1
CRB2 CRB3 CRBN CRCP CREB1 CREB3 CREB3L1 CREB3L2 CREB3L3 CREB3L4 CREB5 CREBBP CREBL2 CREBRF CREBZF CREG1 CREG2 CRELD1 CRELD2 CREM CRHBP CRHR1 CRHR2 CRIM1 CRIP1
CRIP2 CRIP3 CRIPAK CRIPT CRIPTO CRISP2 CRISPLD1 CRISPLD2 CRK CRKL CRLF1 CRLF2 CRLF3 CRLS1 CRMP1 CRNKL1 CROCC CROCC2 CROT CRP CRPPA CRTAC1 CRTAM CRTAP CRTC1
CRTC2 CRTC3 CRX CRY1 CRY2 CRYAB CRYBA2 CRYBB1 CRYBB2 CRYBG1 CRYBG2 CRYBG3 CRYGB CRYGC CRYGN CRYGS CRYL1 CRYM CRYZ CRYZL1 CS CSAD CSAG1 CSDE1 CSE1L
CSF1 CSF1R CSF2RA CSF2RB CSF3 CSF3R CSGALNACT1 CSGALNACT2 CSH2 CSHL1 CSK CSKMT CSMD1 CSMD2 CSMD3 CSNK1A1 CSNK1A1L CSNK1D CSNK1E CSNK1G1 CSNK1G2 CSNK1G3 CSNK2A1 CSNK2A2 CSNK2B
CSPG4 CSPG5 CSPP1 CSRNP1 CSRNP2 CSRNP3 CSRP1 CSRP2 CST11 CST3 CST6 CST9 CST9L CSTA CSTB CSTF1 CSTF2 CSTF2T CSTF3 CSTPP1 CT45A1 CT45A10 CT55 CT62 CTBP1
CTBP2 CTBS CTC1 CTCF CTCFL CTDNEP1 CTDP1 CTDSP1 CTDSP2 CTDSPL CTDSPL2 CTF1 CTH CTHRC1 CTIF CTLA4 CTNNA1 CTNNA2 CTNNA3 CTNNAL1 CTNNB1 CTNNBIP1 CTNNBL1 CTNND1 CTNND2
CTNS CTPS1 CTPS2 CTR9 CTRB1 CTRB2 CTRC CTSA CTSB CTSC CTSD CTSE CTSF CTSH CTSL CTSO CTSS CTSV CTSW CTSZ CTTN CTTNBP2 CTTNBP2NL CTU1 CTU2
CTXN1 CTXN2 CTXND1 CUEDC1 CUEDC2 CUL1 CUL2 CUL3 CUL4A CUL4B CUL5 CUL7 CUL9 CUTA CUTC CUX1 CUX2 CWC15 CWC22 CWC25 CWC27 CWF19L1 CWF19L2 CX3CL1 CXADR
CXCL1 CXCL10 CXCL11 CXCL12 CXCL13 CXCL14 CXCL16 CXCL17 CXCL2 CXCL3 CXCL5 CXCL6 CXCL8 CXCR1 CXCR3 CXCR4 CXCR5 CXCR6 CXorf38 CXorf58 CXorf66 CXXC1 CXXC4 CXXC5 CYB561
CYB561A3 CYB561D1 CYB561D2 CYB5A CYB5B CYB5D1 CYB5D2 CYB5R1 CYB5R2 CYB5R3 CYB5R4 CYB5R5 CYBA CYBB CYBC1 CYBRD1 CYC1 CYCS CYFIP1 CYFIP2 CYGB CYLD CYP11A1 CYP17A1 CYP1A1
CYP1A2 CYP1B1 CYP20A1 CYP21A2 CYP24A1 CYP26A1 CYP26B1 CYP26C1 CYP27A1 CYP27B1 CYP27C1 CYP2A6 CYP2A7 CYP2B6 CYP2C18 CYP2C19 CYP2C8 CYP2C9 CYP2D6 CYP2D7 CYP2E1 CYP2F1 CYP2J2 CYP2R1 CYP2S1
CYP2U1 CYP2W1 CYP39A1 CYP3A4 CYP3A43 CYP3A5 CYP46A1 CYP4A11 CYP4A22 CYP4B1 CYP4F11 CYP4F12 CYP4F2 CYP4F22 CYP4F3 CYP4V2 CYP4X1 CYP51A1 CYP7A1 CYP7B1 CYP8B1 CYREN CYRIA CYRIB CYS1
CYSLTR1 CYSLTR2 CYSRT1 CYSTM1 CYTH1 CYTH2 CYTH3 CYTH4 CYTIP CYTL1 CYYR1 CZIB D2HGDH DAAM1 DAAM2 DAB1 DAB2 DAB2IP DACH1 DACH2 DACT1 DACT2 DACT3 DAD1 DAG1
DAGLA DAGLB DALRD3 DAND5 DAO DAOA DAP DAP3 DAPK1 DAPK2 DAPK3 DAPL1 DAPP1 DARS1 DARS2 DAW1 DAXX DAZAP1 DAZAP2 DAZL DBF4 DBF4B DBH DBI DBN1
DBNDD1 DBNDD2 DBNL DBP DBR1 DBT DBX1 DBX2 DCAF1 DCAF10 DCAF11 DCAF12 DCAF12L2 DCAF13 DCAF15 DCAF16 DCAF17 DCAF4 DCAF5 DCAF6 DCAF7 DCAF8 DCAKD DCANP1 DCBLD1
DCBLD2 DCC DCDC2 DCDC2B DCDC2C DCHS1 DCHS2 DCK DCLK1 DCLK2 DCLK3 DCLRE1A DCLRE1B DCLRE1C DCP1A DCP1B DCP2 DCPH1 DCPS DCST2 DCSTAMP DCTD DCTN1 DCTN2 DCTN3
DCTN4 DCTN5 DCTN6 DCTPP1 DCUN1D1 DCUN1D2 DCUN1D3 DCUN1D4 DCUN1D5 DCXR DDA1 DDAH1 DDAH2 DDB1 DDB2 DDC DDHD1 DDHD2 DDI2 DDIAS DDIT3 DDIT4 DDIT4L DDN DDO
DDOST DDR1 DDR2 DDRGK1 DDX1 DDX10 DDX11 DDX17 DDX18 DDX19A DDX19B DDX20 DDX21 DDX23 DDX24 DDX25 DDX27 DDX28 DDX31 DDX39A DDX39B DDX3X DDX3Y DDX4 DDX41
DDX42 DDX43 DDX46 DDX47 DDX49 DDX5 DDX50 DDX51 DDX52 DDX53 DDX54 DDX55 DDX56 DDX59 DDX6 DDX60 DDX60L DEAF1 DECR1 DECR2 DEDD DEDD2 DEF6 DEF8 DEFA5
DEFB1 DEFB121 DEFB123 DEFB124 DEFB132 DEFB133 DEFB135 DEGS1 DEGS2 DEK DELE1 DELEC1 DEMA1 DENND10 DENND11 DENND1A DENND1B DENND1C DENND2A DENND2B DENND2C DENND2D DENND3 DENND4A DENND4B
DENND4C DENND5A DENND5B DENND6A DENND6B DENR DEPDC1 DEPDC1B DEPDC4 DEPDC5 DEPDC7 DEPP1 DEPTOR DERA DERL1 DERL2 DERL3 DERPC DES DESI1 DESI2 DET1 DEUP1 DEXI DFFA
DFFB DGAT1 DGAT2 DGAT2L6 DGCR2 DGCR6L DGCR8 DGKA DGKD DGKE DGKG DGKH DGKI DGKK DGKQ DGKZ DGLUCY DGUOK DHCR24 DHCR7 DHDDS DHDH DHFR DHFR2 DHODH
DHPS DHRS1 DHRS11 DHRS12 DHRS13 DHRS2 DHRS3 DHRS4 DHRS4L2 DHRS7 DHRS7B DHRS9 DHRSX DHTKD1 DHX15 DHX16 DHX29 DHX30 DHX32 DHX33 DHX34 DHX35 DHX36 DHX37 DHX38
DHX40 DHX57 DHX58 DHX8 DHX9 DIABLO DIAPH1 DIAPH2 DIAPH3 DICER1 DIDO1 DIMT1 DIO1 DIO2 DIO3 DIP2A DIP2B DIP2C DIP2C-AS1 DIPK1A DIPK1B DIPK2A DIRAS1 DIRAS2 DIRAS3
DIS3 DIS3L DIS3L2 DISC1 DISP1 DISP2 DISP3 DIXDC1 DKC1 DKFZp434P228 DKK1 DKK2 DKK3 DKKL1 DLAT DLC1 DLD DLEC1 DLEU1 DLEU7 DLG1 DLG2 DLG3 DLG4 DLG5
DLGAP1 DLGAP2 DLGAP3 DLGAP4 DLGAP5 DLK2 DLL1 DLL3 DLL4 DLST DLX1 DLX2 DLX3 DLX4 DLX5 DLX6 DMAC2 DMAC2L DMAP1 DMBX1 DMC1 DMD DMGDH DMKN DMPK
DMRT1 DMRT2 DMRT3 DMRTA1 DMRTA2 DMRTB1 DMTF1 DMTN DMWD DMXL1 DMXL2 DNA2 DNAAF1 DNAAF10 DNAAF11 DNAAF19 DNAAF2 DNAAF3 DNAAF4 DNAAF5 DNAAF6 DNAAF8 DNAAF9 DNAH1 DNAH10
DNAH11 DNAH12 DNAH14 DNAH17 DNAH2 DNAH3 DNAH5 DNAH6 DNAH7 DNAH8 DNAH9 DNAI1 DNAI3 DNAI4 DNAI7 DNAJA1 DNAJA2 DNAJA3 DNAJA4 DNAJB1 DNAJB11 DNAJB12 DNAJB13 DNAJB14 DNAJB2
DNAJB4 DNAJB5 DNAJB6 DNAJB7 DNAJB9 DNAJC1 DNAJC10 DNAJC11 DNAJC12 DNAJC13 DNAJC14 DNAJC16 DNAJC17 DNAJC18 DNAJC19 DNAJC2 DNAJC21 DNAJC22 DNAJC24 DNAJC25 DNAJC25-GNG10 DNAJC27 DNAJC28 DNAJC3 DNAJC30
DNAJC4 DNAJC5 DNAJC5B DNAJC5G DNAJC6 DNAJC7 DNAJC8 DNAJC9 DNAL1 DNAL4 DNALI1 DNASE1 DNASE1L1 DNASE1L2 DNASE1L3 DNASE2 DNASE2B DNER DNHD1 DNLZ DNM1 DNM1L DNM2 DNM3 DNMBP
DNMT1 DNMT3A DNMT3B DNPEP DNPH1 DNTTIP1 DNTTIP2 DOC2A DOC2B DOCK1 DOCK10 DOCK11 DOCK2 DOCK3 DOCK4 DOCK5 DOCK6 DOCK7 DOCK8 DOCK8-AS1 DOCK9 DOHH DOK1 DOK2 DOK3
DOK4 DOK5 DOK6 DOK7 DOLK DOLPP1 DONSON DOP1A DOP1B DORIP1 DOT1L DPAGT1 DPCD DPEP1 DPEP2 DPF1 DPF2 DPF3 DPH1 DPH2 DPH3 DPH5 DPH6 DPH7 DPM1
DPM2 DPM3 DPP10 DPP3 DPP4 DPP7 DPP8 DPP9 DPPA2 DPPA4 DPT DPY19L1 DPY19L2 DPY19L3 DPY19L4 DPY30 DPYD DPYS DPYSL2 DPYSL3 DPYSL4 DPYSL5 DQX1 DR1 DRAM1
DRAM2 DRAP1 DRAXIN DRC1 DRC10 DRC12 DRC2 DRC3 DRC4 DRC5 DRC7 DRC8 DRC9 DRD1 DRD2 DRD3 DRD4 DRG1 DRG2 DRGX DROSHA DSC2 DSC3 DSCAM DSCAML1
DSCC1 DSCR4 DSCR8 DSE DSEL DSG1 DSG2 DSN1 DSP DST DSTN DSTYK DTD1 DTD2 DTHD1 DTL DTNA DTNB DTNBP1 DTWD1 DTWD2 DTX1 DTX2 DTX3 DTX3L
DTX4 DTYMK DUOX1 DUOX2 DUOXA1 DUOXA2 DUS1L DUS2 DUS3L DUS4L DUSP1 DUSP10 DUSP11 DUSP12 DUSP13B DUSP14 DUSP15 DUSP16 DUSP18 DUSP19 DUSP2 DUSP21 DUSP22 DUSP23 DUSP26
DUSP28 DUSP3 DUSP4 DUSP5 DUSP6 DUSP7 DUSP8 DUSP9 DUT DUXB DVL1 DVL2 DVL3 DXO DYDC1 DYDC2 DYM DYNC1H1 DYNC1I1 DYNC1I2 DYNC1LI1 DYNC1LI2 DYNC2H1 DYNC2I1 DYNC2I2
DYNC2LI1 DYNLL1 DYNLL2 DYNLRB1 DYNLRB2 DYNLT1 DYNLT2 DYNLT2B DYNLT3 DYNLT4 DYNLT5 DYRK1A DYRK1B DYRK2 DYRK3 DYRK4 DYSF DZANK1 DZIP1 DZIP1L DZIP3 E2F1 E2F2 E2F3 E2F4
E2F5 E2F6 E2F7 E2F8 E4F1 EAF1 EAF2 EAPP EARS2 EBAG9 EBF1 EBF2 EBF3 EBF4 EBI3 EBLN2 EBNA1BP2 EBP EBPL ECD ECE1 ECE2 ECEL1 ECH1 ECHDC1
ECHDC2 ECHDC3 ECHS1 ECI1 ECI2 ECM1 ECM2 ECPAS ECRG4 ECSCR ECSIT ECT2 ECT2L EDA EDA2R EDAR EDARADD EDC3 EDC4 EDEM1 EDEM2 EDEM3 EDF1 EDIL3 EDN1
